Desmosomal disorders
Homo sapiens, PanelApp Australia gene panels (green: diagnostic grade; amber: borderline; red: low evidence)

This panel was developed and is maintained by VCGS. Desmosomal disorders typically affect skin, hair and heart, causing blistering/peeling, alopecia/hypotrichosis and cardiomyopathy.

Parent terms: is a Dermatological disorders

Genes on the panel (14):
- ATP2A2 (ATPase sarcoplasmic/endoplasmic reticulum Ca2+ transporting 2): green, (monoallelic; Darier disease, MIM# 124200; Acrokeratosis verruciformis, MIM# 101900) PMID:10441325 PMID:12072062
- CDSN (corneodesmosin): green, (biallelic; Peeling skin syndrome 1 MIM#270300; ichthyosiform erythroderma) PMID:24794518 PMID:18436651
- DSC2 (desmocollin 2): green, (both monoallelic and biallelic; Arrhythmogenic right ventricular dysplasia 11 with mild palmoplantar keratoderma and woolly hair, MIM# 610476) PMID:18957847 PMID:23863954
- DSG1 (desmoglein 1): green, (both monoallelic and biallelic; Erythroderma, congenital, with palmoplantar keratoderma, hypotrichosis, and hyper IgE, AR (MIM#615508); Keratosis palmoplantaris striata I, AD (MIM# 148700)) PMID:19558595 PMID:29315490
- DSG3 (desmoglein 3): amber, (biallelic; Blistering, acantholytic, of oral and laryngeal mucosa, MIM# 619226) PMID:26763450 PMID:37850634
- DSG4 (desmoglein 4): green, (biallelic; Hypotrichosis 6, MIM#607903) PMID:12705872 PMID:16439973
- DSP (desmoplakin): green, (monoallelic; Dilated cardiomyopathy with woolly hair, keratoderma, and tooth agenesis, MIM# 615821)
- EDA (ectodysplasin A): green, (x-linked; Ectodermal dysplasia 1, hypohidrotic, X-linked MIM#305100; Tooth agenesis, selective, X-linked 1 MIM#313500) PMID:27144394 PMID:8696334
- EDAR (ectodysplasin A receptor): green, (both monoallelic and biallelic (but biallelic mutations cause a more severe disease form); autosomal dominant hypohidrotic ectodermal dysplasia MONDO:0015884; autosomal recessive hypohidrotic ectodermal dysplasia MONDO:0016619) PMID:10431241 PMID:20301291
- EDARADD (EDAR associated via death domain): green, (both monoallelic and biallelic (but biallelic mutations cause a more severe disease form); autosomal dominant hypohidrotic ectodermal dysplasia MONDO:0015884; autosomal recessive hypohidrotic ectodermal dysplasia MONDO:0016619) PMID:20301291 PMID:34219261
- JUP (junction plakoglobin): green, (biallelic; Arrhythmogenic right ventricular dysplasia 12, MIM# 611528; Naxos disease, MIM# 601214)
- PKP1 (plakophilin 1): green, (biallelic; Ectodermal dysplasia/skin fragility syndrome, MIM# 604536) PMID:24073657 PMID:16781314
- TP63 (tumor protein p63): green, (monoallelic; Rapp-Hodgkin syndrome, MIM# 129400)
- WNT10A (Wnt family member 10A): red, (both monoallelic and biallelic; Odontoonychodermal dysplasia 257980 AR Schopf-Schulz-Passarge syndrome 224750 AR Tooth agenesis, selective, 4 150400 AR, AD) PMID:19559398 PMID:30426266
